positive regulation of Wnt signaling pathway, planar cell polarity pathway
Canis lupus familiaris, Gene Ontology annotations

Any process that activates or increases the frequency, rate or extent of Wnt signaling pathway, planar cell polarity pathway.

Identifier: GO:2000096
Synonyms: positive regulation of PCP pathway; positive regulation of Wnt receptor signaling pathway, planar cell polarity pathway; positive regulation of Wnt receptor signalling pathway, planar cell polarity pathway; positive regulation of Wnt-activated signaling pathway, planar cell polarity pathway
Parent terms: is a positive regulation of non-canonical Wnt signaling pathway; is a regulation of Wnt signaling pathway, planar cell polarity pathway
Regulates: positively regulates Wnt signaling pathway, planar cell polarity pathway
Aspect: biological process
Evidence codes: IBA biological aspect of ancestor; IEA electronic annotation

Genes annotated directly (1):
- PLEKHA4 (pleckstrin homology domain containing A4): involved in, IBA; IEA
